Gene set: KYO1
Species: Homo sapiens
Database: Harmonizome dataset CCLE Cell Line Gene Expression Profiles
Description: cell line derived from haematopoietic_and_lymphoid_tissue (Cancer Cell Line Encyclopedia)
Set type: cell line
Association: gene-cell line associations by differential expression of gene across cell lines
Measurement: gene expression by microarray

High expression (941):
OR51B5, AQP10, LOC100507634, CCDC116, SLC11A1, SEPTIN8, SPATA24, SLC6A19, MIR99AHG, HTRA2, CBX5, FKBPL, ZNF692, MAGEA10, ZPR1, STARD8, RASGEF1A, SPTBN4, HBBP1, IL40, HBE1, GPI, CPED1, USP24, CFAP161,
PIH1D1, SLC27A5, WDR4, ZNF175, RUVBL2, SF3B5, TMC6, GFOD1, THG1L, H3C4, SLC6A8, NARF, PNCK, STAT5A, ZBTB3, H4C5, MTMR8, H4C8, ALDOC, GGN, RPA4, ZNF584, H2BC10, VPS33B, DSCR4,
NDUFV3, AVL9, RBP5, C19orf81, MMS19, SLC25A37, RRP8, FER, NFKBIL1, SLC19A1, INTS5, NR1H2, PBX2, POLR3D, BCL6B, ZNF473, ZFP57, HBQ1, LOC100505727, OR51B4, ACHE, H2BC17, ALAS2, KEL, LOC100506374,
H2BC6, ZSCAN22, HMBS, FUOM, MCM3AP, H1-2, SAMSN1, RPP14, MPI, CTR9, OPLAH, SGCZ, NCKIPSD, SLX9, FDXR, MRM1, TUBGCP4, FAAP100, RNF208, SNHG20, HBG2, RPAP1, SLC39A4, QARS, CCDC30,
UBAC1, PPOX, AARSD1, H2BC7, CNOT10, OGFOD3, RPUSD4, HIGD2A, LELP1, APOBEC3C, FES, GFUS, TMEM102, TUBAL3, CRYBA4, SLC8A3, FAM178B, TSPAN32, GCAT, RFESD, LENG1, USE1, TRIM46, H2AC16, ENTREP3,
TRMT10C, IMMT, COX15, ICAM5, LOC339352, PGPEP1, TMCO6, ZNF324B, VPS11, TMEM74B, TRIM28, RNF214, RPL14, LETMD1, NHP2, DSCR8, ZNF311, ABCB7, LAPTM5, GART, TK1, GEMIN5, PES1, TRMT1, PP12613,
ZNF787, PLA2G6, NQO2, EOLA2, CPSF1, CCDC32, EPB42, SNTG1, GATA1, CSNK2A1, PKLR, DNAH8, VARS1, RBPMS2, NLE1, MRAP2, RACK1, BOLA3-DT, NATD1, ZNF524, ZNF581, TUT1, MED16, TADA3, CCDC57,
BCKDHA, CCNDBP1, USP19, UBXN8, R3HDM4, ANK1, AACSP1, CCDC106, ZNF784, LOC442028, C2CD2L, PRICKLE3, NANOS2, ASIC4, LOC100506082, AKAP4, IFT46, H4C1, PELP1, LOC100507547, HEMK1, TPTE, APOL4, RAB6B, POLD1,
SPRYD4, TPST2, DDX41, PPP1R3A, H2BC9, OCEL1, ALDH16A1, NFATC1, TTLL12, RHCE, FASTKD4, LOC100507277, IL23R, KLF16, SLC4A1, APLNR, APEH, EXOSC5, EXOC3L2, HBB, BRAF, NKAPD1, IQUB, PGBD2, BAG6,
RPS14, ACOT13, YBEY, UROD, PFDN6, RPL38, ASH2L, PFKFB4, KCNK6, CYB5R5, LRRC56, COA1, TBP, INTS9, CISH, GMPPA, ASCC2, TXN2, CTC1, MCPH1, ZNF589, TSR1, SEMA7A, CIMAP1A, GFI1B,
NUDT16L2P, ZNF619, ANKRD55, NR2C2AP, CCSAP, CUL7, LINC01023, P2RX6, TOP1MT, PEX16, TET3, ATP4A, AMHR2, HARS1, KLHL26, ZNF672, REEP6, SNHG29, SMYD5, TRMT2A, RNF181, COX7C, HEYL, IDH3G, RPS11,
VRK3, STOML3, ZNF747, PAK6, POFUT2, PIM1, BSDC1, TTLL2, LINC01547, AATF, LOC284023, NOC2L, ZNF526, FARSA, MRPL2, PRF1, PEX12, OR2B6, CST13P, POLR1E, LEPR, SPAG4, WT1, HEMGN, C8orf82,
CNRIP1, CELA2B, PPP1R16A, BEX4, SNAP23, H2BC5, CPOX, ZSWIM2, ADSL, RPS24, RILP, EIF3D, EDC3, PSMG4, LINC01553, SRRT, PCCB, PMPCA, CLK3, CSNK2B, KRT222, RNF123, MGAT3, CALN1, SLC37A4,
ATP5PO, TMEM256, GRAMD1A, H3C2, GAR1, FAAP20, SLC25A21, ADAT3, MAN2C1, TSPYL5, GRAP2, COXFA4L2, ELK1, SLC25A38, SIRT3, AWAT1, MAK16, TRAP1, OSBP2, ATRIP, KLF1, PCNT, CR1L, ODAD1, APEX2,
PIGL, SAGE1, TRPT1, RWDD2B, WDR27, DNPEP, FOXRED1, FPR3, LMNTD2, LMBRD2, SHROOM1, PCBP1-AS1, FSTL5, SLC35A4, CUTA, MYBBP1A, CDC25C, PLEKHA4, SPN, HSPBP1, MAGEA1, ELL, H3C7, YDJC, PPDPFL,
OXSM, PGAP2, DHX30, RDH13, TBC1D25, RFX2, UBE2M, OR51I1, GTSF1, RHOG, TMPRSS15, EXOC6, CILP, LDB1, PDIA2, DPF2, MRPL23, ALKBH7, DDX49, THPO, KIF5A, SCAND3, CCAR2, PRR3, FRS3,
TRAV21, PDCD2, AGPAT1, DHH, SFXN1, ACTL7B, NDUFAF1, SNRNP200, DVL2, SIDT2, KLHL18, MRPS27, ECE2, VWDE, TRMT44, RPL10L, EFL1, PFKL, PHLDB3, BTRC, IK, KDM8, ICAM2, OBSCN, WFIKKN1,
GRID1, NPM1, EEF2, KAZN, ZNF512, FHL3, TFR2, MS4A2, BCOR, DAXX, UBL7, C19orf44, TBL3, POLL, ABHD14B, BCS1L, UQCC5, ARV1, BCKDK, CCT7, LTBP4, CSMD1, ZBTB9, FAM13A, ALDOA,
PTPRR, GALT, NAT14, TONSL, STKLD1, STAR, HK1, MECR, NUDT13, H2AC17, GPANK1, RIPOR3, C11orf71, BLVRB, UPRT, ZDHHC15, ANKRD9, TEX13B, TEX19, MBL1P, BCAT2, DCAF4L2, PTPRB, AHSP, PITX3,
NTRK1, MATN1, ALDH1A2, GTF2F1, YIF1B, H2BC12, FAM53C, TNS4, GARIN6, LOC339874, COL23A1, ANO7, TRIM27, MAPRE3, INSL5, LOC100506974, PDCL2, ACO2, FAM124B, MRPS18B, ZNF579, KCNH2, NPRL3, STAT5B, VIPAS39,
ALAS1, MPP1, GCDH, NLRX1, CEP43, NAA80, LOC100286922, LSM2, ZNF764, NDUFAF3, NPRL2, SPTB, CECR2, CHID1, STXBP2, ATP7A, ARG2, POLR1C, NUP43, MRNIP, FAM50B, PCBP1, SNX9, CCDC9, ERMAP,
GFOD3P, CRX, BET1L, H3C1, MRPS30, LOC100130992, CHRNA4, CALCOCO1, EGFL7, FHIT, EPOR, KLHDC3, ICAM4, MTX2, MTREX, RHD, PCSK4, PPIL2, IMPDH2, MFAP1, UTS2, CLPP, POU5F2, SIGLEC8, ANKRD16,
GABRQ, TBC1D12, ZNF696, ISLR2, INTS11, STK11, DLAT, RPL8, MT1G, AAMP, WDR74, DCAF11, LMBR1L, ABCA7, SFRP5, TUBB, TRIM61, AAAS, TTC31, H2AC8, HDAC6, SPMIP8, BNIP3L, PRR5, NMD3,
UXT, HTR3C, CNTROB, FLJ32154, IL4, TCF15, ZSCAN12, ZNF317, ABCC4, COX5B, DANCR, PDE6B, DCP2, TFRC, PARP16, SUPT6H, LOC100507330, CCDC38, ANKAR, PCED1B, NRL, ADAMTS14, ATXN7L2, LOC151174, PCP2,
GYPC, CCDC70, MTFR2, ACADS, NDUFV1, NUP214, LAPTM4B, RHAG, RPL3, DEFB124, RRP9, MRPL54, APOM, PGK2, LYRM4, IGHE, METTL26, FXR2, CALR3, ORC1, ZFYVE1, WNT10B, ARL15, MACROD1, CALM3,
WARS2, MINPP1, THOP1, CACNG5, PTPN7, H1-6, CNOT3, H2BC3, LINC00445, ATP1B2, SDR9C7, LENG9, HIPK4, H2AC15, SPAG6, EML3, SLC13A4, UBXN10, ZDHHC19, ALG3, IDH3B, ZC3H12B, PCGEM1, HEXD, PTGDR2,
GYPB, AURKC, SNRPD2, WDR12, LOC100507419, PRKDC, TUBB1, LOC100289495, WDR46, LINC00307, EDARADD, FABP6, UBA52, LOC644794, GRK6, TTLL4, SLC38A5, CIMIP1, GYPA, ESR2, PARVB, DIP2A, PFAS, SYCP2L, MTHFR,
ZNF324, ZBTB11, C16orf95, FAM194C, ZNF865, ZC2HC1C, B9D1, ZKSCAN3, DRG1, CLIC2, GFER, PER1, MRPL12, RIPK1, RCCD1, ZNF852, PLAC1, SF3A1, FCHSD1, H2BC13, EPB41, PRSS30P, SPO11, AMDHD2, ZNF16,
SNUPN, CA1, NOP53, CDYL, EPHX2, LRRC3, POLR1G, CCNYL2, WBP2, MIER2, STAB1, TMEM52, RPL37A, AKAP19, RXRB, PKN1, GAB2, MCM2, RNF126P1, LSM11, TOP3B, BLVRA, PRRC2A, ANKEF1, FBL,
POLR2H, SLC25A17, GPN2, ABCF1, POLR2A, OR52A1, MACO1, NLRP6, RACGAP1P1, KNDC1, SLC30A8, ERVFRD-1, RPUSD2, EPB41L4A-AS1, TBC1D29P, GSX1, ANKZF1, MGC12916, COX8A, TXNIP, OR10J1, TTC9C, RAD51, NAIF1, MCAT,
ESS2, IMP3, SEC24C, SNTN, ULBP2, ETFBKMT, DCXR, LOC285692, GTPBP8, CD3D, PTGER1, HSD17B8, ABHD16A, CSPG5, ABHD5, ARHGAP22, FBXO16, COQ6, HCG11, PHF2P1, AGBL3, SLC29A1, SNORD104, ELP3, NDUFB11,
FBH1, RSPO1, LAS1L, ARFGAP2, GATA2, MED12, MSH3, ADAMTSL5, ARHGEF2, GBGT1, NUCB1, ST7-AS2, TAL1, URB1-DT, SELENBP1, ALKBH2, CRKL, RREB1, TRIM21, C19orf48P, BLOC1S3, BBC3, DNAJC17, SAFB, TBC1D22B,
CRADD, OR51B2, FAM186A, H2BC1, ZNF416, TWNK, MIP, SNAPC2, FAM222B, LARP1, ACTMAP, PTBP1, CTCFL, DGAT1, ITGA2B, KIF9, KMT5A, PTTG2, TLX3, ZNF628, RFNG, C11orf21, MYL4, LRG1, KLC4,
PRKAG1, PTGDS, NPHP3-AS1, HLTF, IGBP1, RRP12, KLK14, C9orf57, SUGT1P1, CYSTM1, FBXO25, SORBS1, FBXL15, CYP1A2, C6orf62, HOXD4, GMPR, SNHG4, LOC339298, GJA3, APOC1, PLXNB3, TBPL1, CCT6B, DDX23,
C8G, KATNA1, LOC100506691, DYRK1B, RPS3, INTS1, KCNH5, PKDREJ, FAU, ST3GAL2, APBB3, SND1, ZNF174, BCL2L12, LHPP, MAGEC2, MYO19, SLC24A1, URB1, MTMR3, SLC22A14, ZNF275, BTN3A2, PDK1, FAXDC2,
DNM2, POLR1H, NDUFS3, IPO8, IFT172, KXD1, KDM3B, GPR158, PTPRH, SPZ1, PML, ARCN1, NFRKB, NLRP8, SERPINB6, HSF1, VPS26B, HHEX, FBXW9, PNKP, WDR45, MEIOB, AA06, NDUFA2, AQR,
BYSL, PLCXD1, SNRNP27, LOC100505555, WBP1L, EMD, NMU, TOMM70, KDM3A, ZNF395, TSLP, FAM90A1, ZNF846, LOC100289361, UPF1, PAOX, GAGE1, DDO, ZMAT5, PPAN, SLC38A10, TPD52L3, TARS2, PDCD11, WFIKKN2,
MRPS6, UBOX5, SLC25A10, GYPE, KCNC4, NOS3, CHMP7, APOBEC3D, AGO1, PNMT, CSNK2A2, CD33, TFIP11, MZF1, RPP40, KMT5C

Low expression (301):
HNRNPA1, ADAT1, RYBP, HSBP1, ANKRD40, RAD23B, DESI2, MON2, SLC30A7, TMTC3, VEZF1, LOC100506016, VPS4B, RHEB, WASHC4, IFT80, MMP20, SLC35B1, ZFAND5, CRK, NSF, KLHL42, SOCS4, METTL4, RAB12,
PSMD7, ZBTB8B, TEP1, RABGAP1, FKTN, ABHD3, TRPV4, PRAC1, ARPC5L, MRGPRX1, DNAJC25, ADAM32, REG3G, ASB6, PFKP, FAM177A1, VCPKMT, IDNK, GC, FAM91A1, KRAS, ASIP, KCTD10, MYL12B, KTN1,
NSAP11, ATMIN, NAP1L1, CHM, STXBP4, DYNC1LI2, CNPY2, MAGOHB, SPTAN1, STK38L, PPP4R1, REEP3, PGM1, KRTAP4-7, KIAA1614, BLZF1, DMTF1, DISP1, DNAJC10, KRT77, SPAG9, SLC39A6, RPS6KB1, GSKIP, ZBTB41,
PHYHD1, TMEM243, ATP2B1, FBXW2, PRM3, TOR1A, CMTM6, DBI, SLC15A4, MPHOSPH6, ASH1L, FGFR1OP2, TRIM37, TBC1D15, LINC00901, LRRC10B, LOC100129550, ZNF281, CEBPG, TANK, SBSPON, TBR1, RIN2, TGOLN2, RTKN2,
CRELD2, PIGK, CYB5B, ZDHHC20, NFE2L1, SMC5, KRTAP7-1, SGPL1, UBE2D1, CTNNB1, RAD9B, ZNF669, ZBTB43, PCNX1, CLIP1, TIGAR, AEBP2, SEPHS1, FZD10, PKN2, FAABTP, TSPYL1, SMAD1, SEC63, ZNF514,
MARS1, TNRC6A, ACSL3, PAX4, CDH3, RELCH, EEA1, ZBTB18, CMTR2, GORAB, REEP5, MMD, CAAP1, CALM1, NMRAL2P, ERGIC2, TRAPPC8, PHOX2B, E2F7, GPATCH8, RWDD1, PTPN3, RNF146, PSMD9, RAB14,
NFAT5, COMMD2, ANKRD12, APOLD1, CMC2, SOX4, CGA, SKA2, CNGA1, TNFSF15, ATXN1L, FKBP15, IDH1, TUBE1, GPR107, IFT74, DDX5, TOR1B, EMC8, MPPE1, DNASE2B, RYR3, CCDC92, SLC49A4, ASCC3,
SANBR, LCOR, LOC100506083, ANKRD11, C9orf72, LINC00488, SARNP, COX11, RECQL, BOD1L1, LEMD3, HNRNPK, SPINK7, BTBD7, FAM107B, DENND10P1, NCOA7, RAB21, TTC13, CYTIP, PPP1R12A, PNLDC1, SEC22A, TRAPPC13, ZMPSTE24,
ECT2, C1orf56, NPHP1, RBBP8, MAPKAP1, KRR1, CASP8AP2, XPOT, YWHAB, MOSMO, AKAIN1, BBS10, FKBP3, UBTD2, HINT3, PNISR, SNX11, VAPA, PTAR1, ADAM23, BTBD6, RANBP6, FGF4, LUC7L3, BICC1,
CCSER2, SH2D4B, HSDL2, CEP55, SPIN1, ETFRF1, OSBPL8, EIF1AX, CRIPAK, MB21D2, UFL1, ZNF827, FKBP11, NIP7, NEMF, GPR180, MANEA, CYB5A, DOLK, DENR, CALM2, RBMS1, HSDL1, PSMC2, B3GALNT2,
FICD, ZNF767P, KDSR, MYL12A, C1GALT1C1, PTGES3, C2CD5, RMI1, SLC38A2, SLC27A4, ADAM9, TTC17, ETAA1, NPEPPS, ACYP2, GOLT1B, STRAP, ZC3H12C, BICD2, KERA, LINC00852, CHPF2, LMO4, MIR3682, SUCLA2,
IGHV2-5, PLAA, NPTN, SERPINB10, SMCHD1, AP1G1, SP3, MAP3K2, RBM8A, FAM222A, ARHGEF38, CCDC107, QRSL1, CTAGE11P, THUMPD1, SLC17A1, GALNT1, TRIP6, TMEM106B, RAB9B, LURAP1L, NFIL3, ZNF23, LOC283038, PDE6D,
ADORA2A-AS1
